Organism: Homo sapiens
Source: Harmonizome dataset HMDB Metabolites of Enzymes
Set type: metabolite
Association: protein-metabolite associations by manual literature curation
Measurement: association by literature curation

Genes (34):
- APOA1 (apolipoprotein A1)
- APOA4 (apolipoprotein A4)
- APOA5 (apolipoprotein A5)
- APOB (apolipoprotein B)
- APOC3 (apolipoprotein C3)
- APOE (apolipoprotein E)
- CD36 (CD36 molecule (CD36 blood group))
- CEL (carboxyl ester lipase)
- CES1 (carboxylesterase 1)
- CETP (cholesteryl ester transfer protein)
- CPT1A (carnitine palmitoyltransferase 1A)
- CPT1B (carnitine palmitoyltransferase 1B)
- CPT2 (carnitine palmitoyltransferase 2)
- DGAT1 (diacylglycerol O-acyltransferase 1)
- DGAT2 (diacylglycerol O-acyltransferase 2)
- LIPA (lipase A, lysosomal acid type)
- LIPC (lipase C, hepatic type)
- LIPE (lipase E, hormone sensitive type)
- LIPF (lipase F, gastric type)
- LIPG (lipase G, endothelial type)
- LPL (lipoprotein lipase)
- MGLL (monoglyceride lipase)
- MOGAT1 (monoacylglycerol O-acyltransferase 1)
- MOGAT2 (monoacylglycerol O-acyltransferase 2)
- MOGAT3 (monoacylglycerol O-acyltransferase 3)
- MTTP (microsomal triglyceride transfer protein)
- P4HB (prolyl 4-hydroxylase subunit beta)
- PLB1 (phospholipase B1)
- PNLIP (pancreatic lipase)
- PNLIPRP1 (pancreatic lipase related protein 1)
- PNLIPRP2 (pancreatic lipase related protein 2 (gene/pseudogene))
- PNPLA3 (patatin like domain 3, 1-acylglycerol-3-phosphate O-acyltransferase)
- PNPLA4 (patatin like domain 4, phospholipase and triacylglycerol lipase)
- SLC27A1 (solute carrier family 27 member 1)

Gene list: TG(22:4(7Z,10Z,13Z,16Z)/14:1(9Z)/22:4(7Z,10Z,13Z,16Z))
Link: http://www.hmdb.ca/metabolites/HMDB54703
